# envelope

Organism: Homo sapiens
Source: Harmonizome dataset COMPARTMENTS Text-mining Protein Localization Evidence Scores
Set type: cellular component
Association: protein-cellular component associations from automated text-mining of biomedical literature
Measurement: association by text-mining

A multilayered structure surrounding all or part of a cell; encompasses one or more lipid bilayers, and may include a cell wall layer; also includes the space between layers. (Gene Ontology, GO_0031975)

Genes (1497):
BAX, CASP3, CASP9, ANXA5, BCL2L1, CASP8, SOD2, EMD, AIFM1, LMNA, PPIF, TP53, PARP1, UCP2, STAR, BCL2, CAT, VDAC1, DIABLO, HK1, DECR1, AKT1, NUP153, EMP2, VIM,
TOMM40, DNAH8, LBR, ADSS2, HPRT1, ENDOG, NUP98, TIMM23, TOMM20, RANBP2, UCP1, CS, MFN2, NUP214, TSPO, LORICRIN, XIAP, RAN, GPX1, TNFSF10, GPX4, IMPDH1, LMNB1, UCP3, NT5E,
GPX5, INS, BCL2L11, JUN, MAOB, MGAM, NUP107, NUP62, NDUFA1, RGPD3, NUTF2, SYNE1, FASLG, LEMD3, CHCHD4, TPR, XPO1, SUN1, DNTT, APAF1, HK2, HSPA4, MFN1, DNM1L, IVL,
VDAC2, MDH2, MDH1, PNP, MAPK8, TGM1, ALOX5, TIMM44, MAOA, CYB5A, IMMT, CD4, BANF1, RANGAP1, DHFR, ATIC, UQCRFS1, OPA1, ATP5PO, TNF, SAMM50, ADK, ALB, NUP133, NUP88,
PLA2G1B, GFER, BIRC5, PHB1, TIMM22, RAE1, SLC25A27, HTRA2, RANBP1, SDHC, SDHD, GOT2, ACO2, IMPDH2, OGDH, FADD, CCR5, TIMM10, APRT, CASP2, CYP2E1, NUP93, CASP6, NXF1, TFAM,
DDIT3, GOT1, VDAC3, TIMM9, LYZ, CISD1, HMOX1, NPC1, GLS2, NUP155, SDHB, PPARG, TAFAZZIN, TIMM17A, GLE1, TIMM50, DHODH, BNIP3, ADSL, GLS, ADA, FLG, ERVW-1, CCNB1, ZMPSTE24,
GSR, LMNB2, FECH, CDK1, GMPR2, MAVS, NT5C2, IDH2, DNAJC19, AFG3L2, AMPD3, MTOR, DBI, ALPG, ALPL, ALPP, PPAT, AHCTF1, ACE2, CSN1S1, POMC, SURF1, BECN1, CARD17P, FCF1,
TREX2, TXN, NOS3, COQ2, HSPD1, PTGS2, GSTA4, OGT, GSTA1, CCND1, IPO7, NDUFA5, MTCH2, GSTA3, HSP90AA1, TOMM7, GSTA2, TIMM8A, GAPDH, COX4I1, PKM, PYGM, PYGB, PYGL, SIRT1,
CDKN1A, PKLR, SDHA, G6PC1, HCCS, ACHE, AAAS, PHB2, GSK3B, AMPD1, BID, HSD3B1, GMPS, FDX1, MFF, NUP35, CASP7, TOR1A, PAM16, PRDX5, TOMM5, PISD, CPT2, IMPA1, CALM2,
CALM3, FXN, CALM1, TIMM13, NPC2, COX17, CDK2, NUP85, PARL, ATP4A, ACP3, NNT, STAT3, ATP12A, SPG7, ESR1, CDSN, KPNA2, PINK1, NUP50, NME4, CRYZ, NQO1, PPOX, PTEN,
SEH1L, ITPR3, SUMF2, SCO2, NUP205, NUP160, SLC25A20, SCO1, BIRC2, HRAS, NOX4, CYP2B6, CDK4, SYNE3, FTH1, NDUFA13, NXT1, COQ9, BAD, SPPL2C, ITPR1, FTL, PFKM, SLC25A6, ELANE,
CRAT, CLEC3A, GZMB, GK, H2AX, HIF1A, IMMP2L, CLEC10A, CDC25C, PRKN, IGF1, IL31RA, KRAS, CLEC2B, LPO, TGM3, KNG1, G6PD, KMO, CPT1A, CDAN1, MGAT4C, CAST, EGFR, GDAP1,
NUP50P1, TNFRSF1A, ITPA, GLB1, NGF, CREB1, PLSCR3, RHBDL1, SPRR3, PC, ETFDH, PDSS2, TNFRSF10B, CHCHD3, RGPD1, DDX47, NRF1, HDAC9, SH2D3A, GCLC, PLA2G4A, MICU1, SRC, UQCRB, HTT,
SLC25A10, SUOX, BRAP, BCHE, SLC7A11, GCG, IL3, BCS1L, SYNJ2BP, TOB1, PCNA, YME1L1, COX11, MAPK3, CASP10, CES1P1, NR3C1, MAS1, CYB5B, SLC25A31, BDH1, MAPK14, MB, GSTM2, TNPO3,
IPO13, COX5A, MAP4, NRM, HAX1, BNIP3L, IL6, GPD2, NME2, NDUFS4, EIF2AK3, CSTA, ROMO1, SIRT3, NME3, MPO, COX10, UQCRC2, SPRR1B, AMPD2, MAP2, TKFC, RNASEH2A, LETM1, SLC8A1,
ACE, PTPA, PGS1, RIGI, OMA1, PPIG, GNRH1, BMF, LIAS, CRLS1, TGFB1, MAPT, NES, SCEL, CD34, KAT5, STC1, TH, ABCB10, RAB40AL, PPARA, DENR, SUMO1, UQCRQ, OSBP,
SLC25A14, CYP11A1, FES, PTGS1, CTSB, TYMS, IL1B, STOML2, NUP37, SEC13, NFE2L2, KPNA1, IDH1, LTC4S, TMEM70, FN1, NPAS4, UQCR10, LEP, RPTN, PNRC1, OTC, VCL, LDHA, IMMP1L,
NDUFS3, NECTIN1, PLA2G6, SPRR4, KPNB1, ATG5, AQP8, F2, SIM1, IL2, TNPO1, CDKN2A, LAP3, BIRC3, LCLAT1, CKMT1B, NDUFS7, NOS2, FOXM1, PPARGC1A, ANKRD54, HNRNPC, C19orf12, DDX21, PARK7,
XDH, AS3MT, SLC25A3, SLC25A19, LDB3, GJA1, LRRK2, SLC25A4, TCHH, MDM2, FOS, ABCC8, NDUFS8, TTC19, BBC3, GYPC, SLC2A1, CKM, ZHX2, NFKBIA, NUP54, SLC25A37, AK1, SLC8B1, DNASE1,
MARCHF5, CALR, MGST1, GPAM, AKR1B1, GMPR, HSPA9, RYR1, HNRNPDL, GPR15, ATP5IF1, VEGFA, SRSF2, PPIA, CTSS, AK2, ERBIN, ATF4, APP, TM7SF2, CBS, BDH2, ITPR2, CDK6, TXN2,
ABCB1, CASP4, COQ3, SLC25A23, PRDX3, ATP11A, RCC1, TOP1, XPOT, ERBB2, CKMT2, KCNJ11, CD79A, SMPD2, ODC1, NPR1, DCTN1, PRSS3, NDC1, CYP11B2, POR, SPRR2A, COQ4, MTBP, ATAD3A,
SREBF1, PRODH, H3-3B, H3-3A, KCNMA1, GDA, CCR3, NUP188, GUCY2C, SLC20A2, SDHAF1, H3-7, COX5B, RHOD, NUMA1, MVP, ABCB6, ALDH2, OAT, ICAM1, NDUFB6, GCK, DNM1, ABL1, ABCB8,
GART, STAT1, POLG, CMC1, TOMM22, PRF1, MRS2, TNPO2, CHKB, ENY2, DUOX2, XPO5, GFAP, MTX1, ACTB, XPNPEP1, CTSD, MAP1LC3B, NUP210, GLUL, FBP1, CD38, GLRX2, NDUFA9, ESX1,
TNFRSF10A, FBLL1, CABIN1, LCK, ANXA4, ACTG1, ARAF, OPA3, NMD3, CSF2, XRCC6, KIF5B, FGF2, IGLV2-8, RGPD5, RGPD6, BDNF, CERT1, MPV17, OGFR, UQCRC1, P4HB, DCK, ATP1B4, FASN,
SCP2, CD40, SLC25A1, BOC, HNRNPA1, NDUFS2, COX6C, PDCD7, ACADVL, DES, GPR162, PPL, UGP2, NDUFS6, HSPA8, ABCG2, HADHA, COQ7, PRELID1, TMEM126A, DNAJC15, NTSR1, AACS, RB1, CSN2,
LIPE, KPNA3, EVPL, DDX19B, YARS1, NT5C1A, RHOT1, JAK2, PSEN1, CTPS1, VRK1, NPM1, SP100, AKAP1, KCNJ8, ATM, IFI27, CDH1, CKMT1A, LGALS1, DMD, EDNRB, ELF3, ANK1, TPI1,
OSBPL8, TST, SLC25A24, PGR, LMO7, RAC3, SLC29A2, CD36, RAC1, FIS1, CANX, MMD, AGTR1, NRAS, SFXN3, IGF1R, REN, DNM2, ACKR1, VRK2, HTRA1, NDUFAF2, HADH, C1QBP, NDUFV2,
TF, MYC, NOTCH1, CFD, ACBD3, FKBP8, RNF123, EDN1, TMEM43, NPTX2, PNMA2, DUOX1, TGM2, HRK, RPS6KB1, LCP2, NDUFS1, MCM3, OSBPL3, LDHAL6A, GZMK, CFLAR, PRNP, AK3, KCNA5,
GIMAP5, HSPA5, HSF1, NOX1, NDUFV1, AHCY, ATF6, XBP1, BCL2L2, CDKN1B, PTS, JMJD6, IFNA1, LGALS3, SUMO2, HPD, EPHX2, POLI, SLC25A22, CTDNEP1, SLC25A41, NUCLEOLIN, IFNB1, NPPA, MXD3,
SMPD1, PGLS, CD248, DDT, ALK, FH, BOLA3, KPRP, CYB5R3, ARPP21, COX15, AKAP8L, AKT2, GYPE, SCARB2, INSR, RHO, FKBP9, SLC25A28, IGF2, ACLY, AUH, HINT2, IPO11, MT1A,
CYC1, TAT, CPS1, WEE1, NCAM1, ITGA2, GCLM, LTF, DUSP18, CHAT, VCP, HLA-C, SLC25A11, POGK, FKBP6, SLC29A1, CHDH, HSP90B1, COIL, CHEK1, PNPLA2, MCU, FKBP7, PSEN2, FKBP3,
BICD2, ANKLE1, CENPF, PTH, COXFA4, MTX2, CPT1C, CAPN2, GGT2P, SCARB1, APOOL, SPRR2D, SLC25A25, CKB, GDF15, TOR1AIP1, IMPACT, SLC25A47, PSMB4, MARCHF7, PLEKHF1, FDXR, ISYNA1, MCL1, CAMP,
MSRA, HNRNPK, SMOX, COX19, CAV1, PAPSS1, MIXL1, DYNLT1, DNAJB1, SENP1, MX2, SFXN1, KIF9, IGKV1-17, IRF3, KIFC1, NUP43, MOCOS, TMEM18, TLR2, MT-ATP8, NPAP1, GGT1, AR, CYSLTR2,
NFU1, TFRC, PLEK, RANBP3, MMP9, P2RX7, PUS1, CIDEC, NDUFA8, FGF21, PGM2L1, APLNR, LYRM7, IGF2BP2, PUS3, PNMA1, AURKB, RTN4, GADD45A, NPS, GPX3, BCL2L10, DHX9, TMEM132D, KLHL27,
NMT1, ZP3, PNPT1, TXNRD1, SUMO3, ESRRA, FKBP4, MCM2, SLC25A42, AARS2, LOX, VCAM1, COTL1, ADM, G6PC3, NPB, RET, SIRT4, PCLAF, MBP, CTNNBIP1, RAC2, COX18, NIPAL4, CELSR3,
FSHR, SLC52A2, PRSS50, REL, MRAP, SIRT5, RNASE1, MAN1C1, ITGAM, DGUOK, CTRL, PLS3, PFKFB3, HBB, HM13, ATG12, KRTDAP, MAP3K5, ACSS2, SLC25A21, CP, PROS1, PI3, CEPT1, FKBP5,
SDHAF2, ATG7, LOXL1, SRSF1, FKBP2, ANXA11, PTPN11, PLA2G2A, PGK1, CYP1A1, CPOX, NIN, ATAD3C, FKBP10, PTHLH, MAP2K4, SLC25A40, FOXP2, NR3C2, BAK1, ATP5PB, SLC25A33, MSH6, HMGCR, SLC16A3,
ENTPD5, SIGLEC8, ANXA1, MX1, USP30, RGMB, CA2, APTX, GUSB, PDK2, IRS1, MCM7, UGCG, HAND1, PML, SUN5, DDX10, REEP5, LYRM1, HIP1, HIGD1A, CISD2, IGHV3-30, TP53AIP1, TYRO3,
BLVRA, DCAF12, COX20, ASS1, SUN3, KSR1, CIB1, ADCY2, TLR4, KCNK9, ADO, LDHB, ITK, GSN, AFP, KDELR1, H4C3, H4C2, H4C1, H4C6, H4C5, H4C4, H4C12, H4C11, H4C9,
H4C8, CYSLTR1, SHMT1, H4C15, H4C14, H4C13, H4C16, ADORA1, TMEM109, CSE1L, ABCC3, GATA4, TPD52, EIF4EBP1, SSBP1, PTCH1, ERVFRD-1, YARS2, LCE1D, SMUG1, CNTN3, COQ6, IKBKB, CD69, SELENOH,
CDA, THRB, CERS5, FLAD1, ROGDI, SLC25A32, HMGA2, NDUFB7, S100A10, HLCS, LHCGR, YDJC, ACSL1, NR5A1, STYK1, NUBPL, CYP2J2, TMPO, AFDN, CDR2, SELE, TMEM53, RCE1, TEAD2, ALKBH7,
PRR4, MTARC1, APOE, S100A6, FYN, PRPS2, TOMM70, C20orf144, CXCL12, IL4, NDUFAB1, OR1J1, SQSTM1, ALYREF, RPAIN, CYBB, FGD1, YIPF4, NLRP3, HDX, CYP4F2, MBTPS1, SLC16A4, SPANXB1, SELENOS,
RMND1, HMOX2, GGPS1, MPG, PTX4, CCR10, ZNF207, STK16, LATS1, ABHD14A, CYP26A1, LRRC25, EFS, KCNB1, SLC35B2, SLC30A2, HSPB8, DGKQ, GOT1L1, TXNDC9, AP1AR, PPBPP1, CENPE, NOC2L, SAMHD1,
DFFA, EGLN2, PCK2, PCK1, ARL2, DGKA, ZNF346, BUB3, SLC25A17, LDHAL6B, SLC26A2, ANLN, ABCA1, CAND2, AMH, ENO3, DHRS2, SNORD84, PDP1, SNRNP40, CPN1, ALDOC, GET3, CLPS, HRNR,
SFTPA1, KRT10, ALDOB, CASP14, EN1, A4GALT, SPRR1A, HAS1, AASDHPPT, DAZAP2, SH3RF2, GPANK1, BUB1B, CHRM2, ATN1, ABO, CBLIF, DGAT1, ALDOA, GBA1LP, CD2, ABCA12, TNNT2, LDHC, TGM5,
TIMM17B, APOO, GRM4, GPAT2, MLX, SHMT2, CYP24A1, HMBS, NDUFA6, CSN3, SCCPDH, HAO1, FLG2, TRPV1, VARS1, PTDSS1, GPI, C1QTNF12, KRT1, CYP4F22, DSC1, CXCL6, ALOXE3, ALOX12B, MAP3K12,
TLR6, PRTG, OPRPN, ANXA6, MRC1, TMEM209, XPO7, RNASE7, NAB2, GRHL3, EXTL3, KLRC3, EML1, H2BC26, H2BC18, H2BC5, H2BC9, H2BC7, H2BC4, H2BC1, CROCC, TOR1B, FARP1, TERB1, CNEP1R1,
B3GNT8, AOAH, ATL1, TMEM225, FXYD7, HOXD9, FMO4, POMZP3, HLA-DPA1, PLA2G5, CLPP, SON, PLPP7, DGKB, MOB4, S100A3, NDST1, MLIP, CBX5, POM121L7P, CENPV, SCAP, AGFG1, TLR1, DCD,
TMEM38A, TUBGCP2, KPNA7, KRT33A, ANKLE2, PCNT, TMEM140, B4GALNT1, LARGE2, POU2F3, PAF1, RNF13, HOXA9, MIR3187, FMO5, LMBRD1, CWC15, RBM15B, FMO2, COA8, RNF180, MAD1L1, TSPO2, RANGRF, PLA2G4C,
LRRC59, ASB14, NUP42, LUM, GJB4, ADGRA1, SLC67A1, LBP, CXCL8, TMCC1, QSOX2, XPO6, FYTTD1, DPY19L3, CLPB, AKAP8, NUF2, SCX, AGPAT5, CDC6, ATRAID, NXF3, DYNC2LI1, USE1, HNRNPUL1,
GJB5, SIGMAR1, SEC63, PTGR2, AGFG2, GP5, UGT2B7, NPLOC4, PABPN1, RAPGEF3, SENP2, CAPN3, SUCO, CDS2, SNRNP200, SUGP1, PIK3C2B, CUL4A, HMG20A, SELENBP1, STRN, LRBA, POMP, PLPP6, POTEI,
TFF1, AK7, TOR1AIP2, CNGB1, ACT, PLA2G4D, CHPT1, GOPC, SYNE2, RTN1, POTEF, SIKE1, EMC7, BRI3BP, SARNP, DICER1, UBE2G1, TTC1, PGLYRP2, CDCA2, GTF3C5, PPP2R5E, NXT2, UGT1A3, NAP1L1,
GHDC, STS, REEP4, KRT4, ANKRD11, SRPK1, PDXP, TRIM5, PCYT1B, PSIP1, ICMT, OSBPL7, UGT1A1, MARCKSL1, RAB3IL1, BORA, HPSE2, UBXN4, AGPAT4, RICTOR, CLIC1, CKAP4, DDX39B, PYM1, UGT1A7,
DSCR8, MALL, UGT1A10, UGT1A4, UGT1A8, UGT1A5, ACTG2, TMEM33, HDAC3, RAD51, CCIN, OIT3, UGT1A9, ENPEP, CASP5, PLK1, ATP5F1C, RAB2B, BNIP2, MYADM, SREBF2, UNC50, RBM15, CD33, CTNNBL1,
DENND2B, S1PR5, UGDH, SRRM2, TREH, BPI, RC3H2, CRNN, ZNF699, FMO1, SPANXA1, SPANXA2, SNUPN, IPO5, NHS, ACTA2, STARD4, HAO2, MIP, PRPS1, NT5C, CA8, KEAP1, UBN1, DCTN2,
TICAM2, MTCH1, COL6A1, PTGDR, CERS1, CNOT2, NCAPH2, SLC35F6, CAV2, PNLIP, NGB, NONO, ILKAP, GZMM, RARS2, MSL3, LNP1, ME1, DAP, TRAP1, HLF, PHYH, MYD88, THYN1, MKI67,
PSAP, RP9, TPO, NDUFB8, NEU4, PDHB, STK11, FEZ1, SERAC1, TUBA1A, CA7, MAPK1, TENT4A, HOPX, SLC25A15, MUC3A, SET, SFMBT1, UBE2G2, MT2A, MTRFR, SOCS2, UCN2, HGS, PIAS1,
FXYD3, GATB, OSGEPL1, DNAJC24, CRYGD, DCDC1, ZBTB10, MPC2, MPC1, SLC25A44, SLC25A45, SLC25A46, COLEC12, RIPK4, HSD3B2, BCAT2, SIPA1, PAFAH1B1, MARS1, MYOD1, APOD, CD68, NIT1, ACO1, CDC34,
SLC2A4, COX7A1, MTARC2, MYPOP, RAF1, TMEM14A, FBXW10, KPNA4, DSG1, HIVEP1, NOD1, HAL, MME, LTB, CKAP5, FABP9, TRIM27, ZBTB16, BIK, DHCR7, BCAT1, METAP1, ATP5MJ, PPP2R2A, STATH,
PIK3C2A, GABRB2, TNNI3, TNFRSF14, TESMIN, THPO, PGRMC1, RANBP17, RBMS1, COX6B2, EBNA1BP2, TEC, SLC25A43, ZNF205, DNAJB14, ERN1, GZMH, SECISBP2, ISCU, MUC2, LYPLA1, MPIG6B
